Transcription factor: ZNF500 (zinc finger protein 500)
Species: Homo sapiens
Database: ChEA3 tissue library, colon
Content: genes co-expressed with the factor in samples of this tissue

Co-expressed genes (300):
FAM227A CYB5R5 INTU SSTR2 RP11-169L17.3 ADAM32 KIR3DX1 CFAP251 ZNF445 CCDC144A ZSCAN30 KLRD1 CCDC122 GALR1 CYP4F8 TTC7B CFAP74 HNRNPA1P54 FAM228B HTN1 FGF13 SCD5 CCDC38 ZNF562 RP11-307A17.2
RP1L1 CLN5 CFAP69 KIF6 PLA2G2C RAD51D SLC1A6 DMC1 ZNF527 KCNB1 CYP46A1 FAM186A KYNU FRK FBXW12 P2RX5-TAX1BP3 ZNF382 ASB18 FAM241A SLC35E3 AP006285.1 AP006285.2 RHD ZNF37BP MTO1
CACNA1A ZNF26 SPATA6L UNC80 CFAP92 AP002962.1 SRD5A1 ZNF660 CCL16 ZNF99 RILPL1 TCTN1 PCDHA4 SLC36A2 EFCAB6 PLEKHD1 RP5-1000K24.2 MCF2L2 MYLK3 ZBTB8B FBXO15 CACNG8 ZNF667 ADGRD2 PGBD2
TOGARAM2 SHISA9 ERVW-1 OLA1P3 POU5F2 SPTLC3 ZNF101 PGBD4 SNTN YWHAQP5 DENND2C RPS6KA5 TMEM213 C2orf81 TPH2 XRCC2 ZKSCAN3 RGSL1 TMC2 TCAF2 HTN3 PKD1L2 SZT2 KCNJ14 AP4S1
SLC19A4P TMEM192 TRMT9B CCDC125 TIGD1 CCDC30 MIPOL1 TMEM116 OR11A1 DRAXIN CFAP97D1 FTO WTIP ASPA CSMD3 TP63 WHAMMP3 NXNL2 TRAPPC3L TPTE2P2 NANOG WDPCP IQCF3 CNR2 CFAP221
LDHAL6CP GPR137C RPAP2 NPFFR1 SAG ZFP42 SLC7A14 RP11-77H9.1 CTD-2554C21.2 WHAMMP2 LCLAT1 ZC3H11D ZNF774 OPA3 UNC13C SLC4A8 SLFN12L SEC14L6 OPRM1 MTRFR KLF8 TERB1 METTL8 MLANA USP8
MORN3 RP11-597D13.7 DRC8 SFXN2 ACBD7 KCNMB3 SCAND2P NTRK3 EYS ZNF8 SCRG1 CEP89 CCDC169 ASB3 PARP15 PLEKHA5 ATXN3 OR7D2 ZNF891 AL023806.1 KAT7 ACOXL ANKRD20A3P CASP14 CPAMD8
HELB TMEM78 DYNAP BEND2 TSPAN10 STK33 SCART1 GLB1L3 KCNA7 ZNF430 KIAA2012 CA6 A2ML1 CSPG4P12 CRPPA L2HGDH ZNF37A AP003068.18 TMPRSS11B NWD1 AKR1B15 ZNF780A ZNF471 GTF2IP7 WDR31
RP11-386I23.1 BSND CIMIP5 CATSPERG EPPIN GRM1 ADAMTS16 NIFKP4 AACS RP13-130D24.1 TRUB2 CYP1A2 RP11-624J6.2 MED28 NME7 HTRA4 C2orf92 ORC4 ZNF793 C2CD3 PPP5D1P NRDE2 KCNV1 LYRM4 RP11-809N15.3
ZNF713 AC008072.1 ARHGAP28 NEDD4 CACNB4 ZNF383 ZNF493 MACROD2 ZNF826P ZNHIT3 GRM6 ZDHHC15 ZNF333 CHRNB4 ZNF431 AMD1P4 CFAP107 AC008132.13 CTCFL RP11-58E21.1 CNDP1 NPAP1 PXMP4 AC004076.7 TRIM73
CTB-167G5.6 ZNF850 ZNF829 GFOD2 ZNF726 PINLYP GRM7 PUS7L RP11-15G8.1 PSPN TCF23 AC009060.1 HINFP EXOSC6 ZNF559 AC105339.1 FAM47E GTF2IP11 RNF115 TMEM212 RP11-483G21.3 MPV17L FUT2BP ZYG11A MYCBPAP
RBM28 CYSLTR1 SHC4 AC073333.1 RP11-749H20.3 C8orf34 ZNF419 SLITRK5 MAGI2 RSKR TEX9 RP11-74M13.4 PDE11A NIM1K LINC02898 METTL21A ZNF670-ZNF695 CTC-539A10.7 TNFRSF9 POLN ORC6 XKR5 ANKRD20A19P ZNF480 FAM221A
